# glutamate-5-semialdehyde dehydrogenase (NADP+) activity

Organism: Bos taurus
Source: Gene Ontology annotations
Aspect: molecular function
Evidence codes: IEA electronic annotation

Catalysis of the reaction: L-glutamate 5-semialdehyde + NADP+ + phosphate = L-glutamyl 5-phosphate + H+ + NADPH.

Genes annotated directly (1):
- ALDH18A1 (aldehyde dehydrogenase 18 family member A1): enables, IEA

Identifier: GO:0004350
Synonyms: glutamate-phosphate reductase activity; glutamylphosphate reductase activity
Parent terms: is a oxidoreductase activity, acting on the aldehyde or oxo group of donors, NAD or NADP as acceptor
